Noonan syndrome 5
Xenopus laevis, Alliance of Genome Resources disease annotations

A Noonan syndrome that has material basis in mutation in the RAF1 gene.

Identifier: DOID:0060583
Synonyms: NS5
Parent terms: is a autosomal dominant disease; is a Noonan syndrome
Evidence codes: IEA electronic annotation

Associated genes (2):
- raf1.L (Raf-1 proto-oncogene, serine/threonine kinase L homeolog): implicated via orthology, IEA based on RAF1 (Hsa)
- raf1.S (Raf-1 proto-oncogene, serine/threonine kinase S homeolog): implicated via orthology, IEA based on RAF1 (Hsa)
